Fosl1 (fos-like antigen 1)
Mus musculus, TFLink, small- and large-scale evidence

Targets (3508):
1700056E22Rik, 1810024B03Rik, 2010109A12Rik, 2200002D01Rik, 2310022A10Rik, 4921508M14Rik, 4930550C14Rik, 4930583I09Rik, 4933415A04Rik, 9130230L23Rik, 9430015G10Rik, A4galt, A730049H05Rik, Aaas, Aadac, Aadacl2, Aak1, Aamp, Aar2, Aarsd1, Abcb1a, Abcb6, Abcb8, Abcd1, Abcd3,
Abcf2, Abhd12, Abhd17b, Abhd18, Abhd2, Abhd5, Abi3bp, Abl1, Abl2, Ablim1, Abtb3, Acaca, Acadsb, Acadvl, Acat3, Acbd4, Acbd7, Accs, Acin1, Acly, Aco2, Acot7, Acot8, Acox2, Acox3,
Acp2, Acsm3, Acss2, Acta2, Actb, Actn4, Actr10, Actr2, Acvr1, Acvr2b, Acyp1, Adam15, Adam18, Adam22, Adam3, Adam32, Adam8, Adam9, Adamts17, Adamts5, Adamtsl1, Adamtsl2, Adamtsl4, Adar, Adck5,
Adcy1, Adcy6, Adcy7, Adgra1, Adgra2, Adgrg1, Adgrl1, Adh4, Adh5, Adh7, Adipor1, Adnp, Adnp2, Ado, Adra1d, Adrm1, Adtrp, Aebp2, Afg2a, Aftph, Agfg1, Agl, Ago1, Agpat4, Agpat5,
Agrn, Agtpbp1, Agxt, Ahctf1, Ahcyl2, Aida, Aig1, Aimp2, Ajuba, Ak5, Ak8, Akap1, Akap13, Akap7, Akap8l, Aknad1, Akr1b8, Akr1c14, Akr1c18, Akr1c20, Akt1s1, Akt2, Akt3, Alcam, Aldh1l1,
Aldh3a1, Aldh6a1, Aldoa, Alg3, Alg8, Alkbh3, Aloxe3, Alpk2, Ambra1, Amdhd2, Ammecr1l, Amotl1, Amotl2, Ampd2, Ampd3, Amz2, Anapc1, Anapc7, Angpt1, Angptl4, Ank1, Ank2, Ank3, Ankef1, Ankfy1,
Ankhd1, Ankk1, Ankmy1, Ankrd1, Ankrd10, Ankrd16, Ankrd17, Ankrd24, Ankrd35, Ankrd40, Ankrd50, Ano1, Antkmt, Antxr2, Anxa1, Anxa2, Anxa2r2, Anxa8, Aoc1l1, Aopep, Aox1, Aox3, Aox4, Ap1ar, Ap1g1,
Ap1s2, Ap2a1, Ap2m1, Ap4e1, Ap5s1, Apbb2, Apbb3, Apc2, Apex1, Apod, Apol6, Apol7a, Apol9a, Apol9b, Apon, App, Appl1, Aptx, Aqp3, Arap1, Arap2, Arb2a, Arc, Arf4, Arfgap2,
Arfgef3, Arhgap10, Arhgap11a, Arhgap12, Arhgap17, Arhgap18, Arhgap21, Arhgap22, Arhgap23, Arhgap24, Arhgap28, Arhgap39, Arhgap8, Arhgdib, Arhgef10, Arhgef10l, Arhgef12, Arhgef19, Arhgef2, Arhgef26, Arhgef4, Arhgef40, Arid1a, Arid1b, Arid3a,
Arih1, Ark2c, Ark2n, Arl14, Arl14ep, Arl16, Arl4c, Arl5a, Arl5b, Arl6ip5, Arl8b, Armc8, Armh1, Arnt, Arpc3, Arrb1, Arrb2, Arrdc2, Arrdc4, Asah1, Asap1, Asb1, Asb13, Asb15, Asb6,
Ascc3, Ascl5, Ash2l, Asic3, Asl, Aspa, Asph, Atad2, Atad2b, Ate1, Atf3, Atf4, Atf5, Atf6, Atf7, Atg10, Atg101, Atg13, Atg2a, Atg5, Atg7, Atg9b, Atic, Atn1, Atosa,
Atosb, Atp11a, Atp13a4, Atp1b3, Atp23, Atp2b4, Atp2c1, Atp5f1d, Atp5mc1, Atp5mc2, Atp5mc3, Atp5mg, Atp6v0a1, Atp6v0c, Atp6v0d1, Atp6v1a, Atp6v1h, Atp8b2, Atp8b4, Atp9b, Atpaf1, Atxn7l2, AU040320, Aunip, Aup1,
Aurka, Avpi1, AW554918, Axin1, Axin2, Azi2, Azin1, B3glct, B9d1, Baalc, Bach1, Bag3, Bag6, Bahcc1, Bambi, Banp, Baz2a, Baz2b, Bbc3, Bbs5, Bbs9, BC024978, BC029722, Bcap31, Bcar3,
Bcas3, Bccip, Bckdk, Bcl2l14, Bcl3, Bcl9, Bdkrb1, Bdnf, Bend5, Bend6, Bet1l, Bhlhe40, Bicc1, Bicd1, Bicdl1, Birc5, Birc6, Bivm, Blcap, Blmh, Bloc1s2, Bmf, Bmpr1a, Bnc2, Bola2,
Borcs6, Bpifc, Bptf, Braf, Brd2, Brf2, Brme1, Bsdc1, Btaf1, Btbd19, Btbd7, Btbd9, Btc, Btf3l4, Btg1b, Btg2, Btn1a1, Btn2a2, Bud31, C1qbp, C1qtnf1, C1qtnf2, C1qtnf7, C1ra, C4bp,
C8g, Ca11, Ca13, Cab39, Cachd1, Cacna1b, Cacnb1, Cacnb2, Cacng2, Cacul1, Cacybp, Cage1, Cald1, Calhm5, Calhm6, Calm1, Calm2, Calm3, Calr, Calr3, Calu, Camk2a, Camk2b, Camk2d, Camkk2,
Camta1, Capn10, Capn2, Capn5, Capn7, Capns1, Caprin1, Caprin2, Capza2, Capzb, Carinh, Carmil1, Casp12, Casp4, Casq1, Casq2, Cast, Casz1, Catip, Cav1, Cav2, Cav3, Cavin1, Cavin2, Cavin3,
Cavin4, Cbarp, Cbl, Cblb, Cbx5, Cby1, Cc2d1a, Cc2d1b, Ccbe1, Ccdc12, Ccdc120, Ccdc141, Ccdc146, Ccdc15, Ccdc162, Ccdc167, Ccdc174, Ccdc180, Ccdc33, Ccdc34, Ccdc43, Ccdc50, Ccdc57, Ccdc59, Ccdc80,
Ccdc87, Ccdc93, Ccdc9b, Cckar, Ccl2, Ccl7, Ccl9, Ccn1, Ccn2, Ccn3, Ccn4, Ccng2, Ccni, Ccnl1, Ccs, Ccser2, Cd109, Cd1d1, Cd28, Cd2ap, Cd300lb, Cd44, Cd6, Cd63, Cd68,
Cd80, Cd82, Cdan1, Cdc25a, Cdc42bpa, Cdc42se2, Cdca2, Cdca3, Cdh13, Cdh2, Cdhr1, Cdhr4, Cdip1, Cdk11b, Cdk14, Cdk15, Cdk17, Cdk4, Cdk5rap1, Cdk6, Cdk7, Cdk8, Cdkl3, Cdkn2a, Cdkn2d,
Cdpf1, Cds2, Cdsn, Cdt1, Cdyl, Celf2, Cemip, Cenpo, Cenpu, Cep104, Cep112, Cep120, Cep152, Cep170, Cep250, Cep295, Cep41, Cep44, Cep85, Cep89, Cercam, Cers2, Cetn4, Cfap20, Cfap298,
Cfap45, Cfap46, Cfap70, Cfap97d1, Cfh, Cflar, Cgref1, Chac1, Chchd2, Chchd3, Chchd4, Chchd5, Chd1, Chd2, Chd3, Chdh, Chek1, Chek2, Chfr, Chid1, Chit1, Chka, Chmp6, Chmp7, Chordc1,
Chp1, Chpf2, Chrdl1, Chrna1, Chrnb1, Chrnb2, Chst4, Cibar1, Cic, Cimap2, Cinp, Cip2a, Cirbp, Cit, Cited2, Clca3a1, Clca3a2, Clcf1, Clcn3, Clcn6, Cldn10, Cldn20, Cldn4, Clec2h, Clec3b,
Clic1, Clic4, Clint1, Clk3, Cln8, Clns1a, Clpb, Cltc, Clu, Cmah, Cmc2, Cmc4, Cmklr1, Cmtr1, Cngb1, Cnih4, Cnksr1, Cnksr3, Cnn1, Cnn3, Cnnm2, Cnnm3, Cnot12, Cnot4, Cnr2,
Cntd1, Cntf, Cntnap4, Cobl, Cog1, Cog5, Cog7, Coil, Col10a1, Col12a1, Col15a1, Col18a1, Col1a1, Col24a1, Col27a1, Col28a1, Col3a1, Col5a1, Col6a1, Col7a1, Col8a1, Commd1, Commd4, Commd9, Copb2,
Cops3, Cops8, Coq10b, Coq5, Coq8a, Coq8b, Coro1c, Coro7, Cox14, Cox15, Cox18, Coxfa4, Cp, Cpa2, Cpa4, Cpa6, Cpeb1, Cpeb2, Cpeb3, Cped1, Cpne2, Cpsf4l, Cpt1a, Cr2, Creb5,
Crebzf, Creld1, Crem, Crtc3, Cryba2, Crybb3, Crygf, Crygs, Cryzl1, Cryzl2, Csde1, Cse1l, Csf1, Csf1r, Csgalnact2, Csnk1a1, Csnk1g1, Csnk1g2, Csnk1g3, Csnk2a1, Cspg4b, Csrnp1, Csrp2, Cstf3, Ctbp1,
Ctbp2, Ctdsp1, Ctdspl2, Ctif, Ctla2b, Ctnna1, Ctnnal1, Ctnnbip1, Ctnnd1, Ctps1, Ctps2, Ctso, Ctxn2, Ctxn3, Cuedc1, Cul4b, Cul7, Cux2, Cwc22, Cwc27, Cxcl10, Cxcl14, Cxcl15, Cxcl5, Cyb561,
Cyb561d2, Cyb5r4, Cycs, Cyfip1, Cyhr1, Cyp1b1, Cyp20a1, Cyp21a1, Cyp2u1, Cyp3a13, Cyren, Cyria, Cys1, Cyth1, Cyth3, Cytip, D16Ertd472e, D3Ertd751e, D930048N14Rik, Dab2, Dab2ip, Dach2, Dap, Dapk3, Dars1,
Daw1, Dbn1, Dbt, Dcaf1, Dcaf10, Dcaf11, Dcaf12, Dcaf7, Dclk1, Dclk2, Dclre1c, Dcn, Dcph1, Dctn1, Dctn4, Dcun1d3, Ddc, Ddhd1, Ddi2, Ddit3, Ddr1, Ddrgk1, Ddx1, Ddx20, Ddx39b,
Ddx3x, Ddx3y, Ddx42, Ddx47, Ddx50, Ddx51, Ddx55, Dennd11, Dennd1b, Dennd5b, Denr, Deptor, Det1, Dffb, Dgcr8, Dgkg, Dguok, Dhcr7, Dhrs9, Dhx16, Dhx29, Dhx32, Dhx33, Dhx36, Dhx38,
Dhx40, Diaph1, Dido1, Dip2a, Disp3, Dixdc1, Dkkl1, Dlc1, Dlg4, Dlg5, Dlx4, Dmac1, Dmap1, Dmd, Dmkn, Dmp1, Dmpk, Dmtf1, Dnaaf19, Dnaaf3, Dnaaf5, Dnah1, Dnah14, Dnah6, Dnai1,
Dnai4, Dnaja3, Dnajb2, Dnajb4, Dnajb5, Dnajb6, Dnajb9, Dnajc12, Dnajc13, Dnajc21, Dnajc3, Dnmt3l, Dnttip2, Dock4, Dock5, Dock7, Dock9, Dok7, Dop1b, Dot1l, Dph3, Dph5, Dph6, Dpm2, Dpt,
Dpy19l4, Dram1, Drg2, Dst, Dstn, Dtl, Dtnb, Duoxa1, Dus1l, Dus2, Dusp1, Dusp10, Dusp13, Dusp14, Dusp16, Dusp18, Dusp28, Dusp3, Dusp5, Dusp6, Dusp7, Dvl2, Dym, Dynlt1, Dynlt3,
Dynlt4, Dyrk1a, Eapp, Ear14, Ebf1, Ebi3, Ece2, Echdc3, Ecm1, Ecpas, Edil3, Edn1, Edrf1, Eef1a1, Eef1akmt2, Eef1akmt4, Eef2k, Efcab14, Efcab7, Efemp2, Efnb2, Eftud2, Egfr, Egr2, Ehbp1,
Ehd1, Ehmt2, Eif1, Eif1ax, Eif2b5, Eif2s1, Eif2s3x, Eif3a, Eif3d, Eif3e, Eif3f, Eif3j1, Eif3j2, Eif4a2, Eif4a3, Eif4e, Eif4ebp2, Eif4g1, Eif5, Eif5a, Elac2, Elavl2, Elf1, Elf2, Elf4,
Elf5, Ell2, Elmo1, Elmod2, Elmod3, Elob, Elobl, Eloc, Elovl1, Emc6, Emc7, Emc9, Emid1, Eml6, Emp1, Emp3, Emx2, En1, Eng, Enkd1, Enkur, Eno2, Enthd1, Entpd1, Entrep3,
Eny2, Eogt, Epb41l1, Epb41l4a, Epc1, Epha1, Epha2, Ephb3, Ephx1, Epn1, Epn3, Epo, Eps15, Eps8, Erap1, Erbb3, Erc2, Ercc1, Ercc6l, Ercc8, Ereg, Erg, Ergic1, Eri3, Erlin1,
Erp44, Esrra, Etfbkmt, Etl4, Etnk2, Ets1, Etv4, Etv5, Eva1a, Evi2a, Evi2b, Evi5, Ewsr1, Exd1, Exoc1, Exoc2, Exoc3, Exoc5, Exosc4, Ext1, Eya1, Ezr, F11r, F2, F2r,
F2rl1, F2rl2, F3, F8, F8a, Fabp4, Fabp7, Faf1, Fam107b, Fam110a, Fam110b, Fam111a, Fam13c, Fam161a, Fam162a, Fam167a, Fam180a, Fam185a, Fam186a, Fam20a, Fam219a, Fam227a, Fam3a, Fam43a, Fam50b,
Fam53a, Fam53b, Fam76a, Fam8a1, Fam98b, Fanca, Fancc, Fas, Fasn, Fat1, Fbh1, Fbl, Fblim1, Fbln5, Fbln7, Fbn1, Fbp2, Fbxl14, Fbxl3, Fbxl4, Fbxo30, Fbxo34, Fbxo36, Fbxo4, Fbxo45,
Fbxo47, Fbxo8, Fbxw5, Fbxw8, Fcgrt, Fcho2, Fchsd2, Fdft1, Fdxacb1, Fdxr, Fem1b, Fetub, Fez1, Fez2, Fgd3, Fgd4, Fgf18, Fgf7, Fgfr2, Fggy, Fgl2, Fhip2a, Fhip2b, Fhl1, Fhod1,
Fignl1, Filip1, Fkbp10, Fkbp2, Fkbp9, Flacc1, Flnc, Flot1, Flrt2, Flrt3, Flvcr1, Flvcr2, Fmn1, Fmnl3, Fn3krp, Fnbp4, Fndc3a, Fndc7, Fnip1, Fnip2, Focad, Fos, Fosl2, Foxc1, Foxj3,
Foxm1, Foxp1, Foxred1, Foxred2, Fpgs, Frat1, Frat2, Frg2f1, Frmd4a, Fryl, Fscn1, Fst, Fstl1, Fto, Fubp1, Fuca1, Fundc1, Fundc2, Furin, Fut10, Fut7, Fxr2, Fxyd5, Fzd2, Fzr1,
G2e3, G3bp1, Gabarapl1, Gabarapl2, Gabbr1, Gabpb2, Gadd45g, Gal3st1, Galnt11, Galnt15, Galnt3, Gapvd1, Gar1, Garem1, Garre1, Gas1, Gas2, Gata4, Gatad2a, Gatd3a, Gatm, Gba1, Gbp2, Gbp4, Gbp5,
Gbp9, Gck, Gckr, Gclm, Gcnt2, Gda, Gdf9, Gdpd5, Gem, Get4, Gfod1, Gfra1, Gga1, Ggnbp2, Ggt7, Ggta1, Ghr, Gid8, Gigyf2, Gin1, Gins3, Gipc2, Git2, Gja1, Gjb4,
Gjc2, Gk5, Gla, Glg1, Gli3, Glis2, Glis3, Glra1, Glrx, Glrx2, Glrx5, Gls2, Glt8d2, Glud1, Glul, Gm10113, Gm10300, Gm10645, Gm10715, Gm10717, Gm10719, Gm11146, Gm11168, Gm11172, Gm14137,
Gm15517, Gm16253, Gm20390, Gm20661, Gm20715, Gm26938, Gm28557, Gm29394, Gm29427, Gm42674, Gm42791, Gm4861, Gm4894, Gm49948, Gm5113, Gm5444, Gm5447, Gm5464, Gm5475, Gm5941, Gm6034, Gm6899, Gm7008, Gm9903, Gm9961,
Gmeb2, Gmpr2, Gnai2, Gnai3, Gnas, Gnat2, Gnaz, Gnb1, Gnb2, Gne, Gng4, Gngt1, Gnpda1, Golga2, Golga3, Golga7, Golt1b, Gorab, Gpat3, Gpatch1, Gpatch2, Gpatch8, Gpbar1, Gpbp1, Gpcpd1,
Gphn, Gpnmb, Gpr107, Gpr146, Gpr149, Gpr153, Gpr155, Gpr15lg, Gpr19, Gpr3, Gpr35, Gpr37, Gpr39, Gprc5a, Gprin1, Gpx1, Gpx8, Gramd4, Grcc10, Grhpr, Gria1, Grid2ip, Grk4, Grk5, Gse1,
Gspt1, Gss, Gsta1, Gstm1, Gsto1, Gsto2, Gstp1, Gstt2, Gtf2a1, Gtf2e2, Gtf2f2, Gtf2h4, Gtf2i, Gtf3c3, Gtf3c6, Gtpbp2, Gtpbp3, Gtpbp8, Gtse1, Gtsf1, Guca2a, Guf1, Gys1, Gzmb, H13,
H1f8, H2-T22, H2ac10, H2ac11, H2ac13, H2ac20, H2ac22, H2ac23, H2ac4, H2ac6, H2ac7, H2ac8, H2bc14, H2bc18, H2bc22, H3c2, H4c1, Hacl2, Hal, Harbi1, Has2, Haspin, Haus6, Hbegf, Hbp1,
Hccs, Hcfc2, Hdac5, Hdac7, Hdac9, Hdgf, Hdgfl3, Hdx, Heatr3, Heatr6, Heca, Hecw2, Heph, Herc2, Herpud1, Herpud2, Hes1, Hgsnat, Hic1, Hif1a, Hif1an, Higd1a, Hilpda, Hint3, Hip1,
Hipk4, Hist1h2ap, Hmbox1, Hmcn1, Hmga1, Hmga2, Hmgb1, Hmgb2, Hmmr, Hnrnpa0, Hnrnpa1, Hnrnpd, Hnrnph2, Hnrnph3, Hnrnpl, Hnrnpr, Hnrnpu, Homer2, Hormad2, Hoxa1, Hoxa10, Hoxa3, Hoxa9, Hoxc10, Hoxc5,
Hoxc6, Hp1bp3, Hpgd, Hps1, Hps4, Hps6, Hrct1, Hrh1, Hs1bp3, Hsbp1, Hscb, Hsd11b1, Hsd17b10, Hsd17b8, Hsf2, Hsf2bp, Hsp90aa1, Hsp90ab1, Hspa13, Hspa1a, Hspa1l, Hspa4, Hspa5, Hspa8, Hspa9,
Hspb2, Hspb6, Hspb7, Hspbap1, Htra1, Htra2, Hus1, Hyal1, Hycc2, Hyls1, Hyou1, Hypk, Iars1, Ibtk, Id1, Id3, Ide, Ido2, Idua, Ifi203, Ifi204, Ifi205, Ifi207, Ifi209, Ifi211,
Ifi35, Ifit3b, Ifitm10, Ifitm2, Ifitm6, Ifrd1, Ift172, Ift20, Ift25, Ift38, Igf1, Igf2r, Igfbp4, Ighmbp2, Igsf5, Igsf9b, Ik, Ikbke, Ikbkg, Ikzf5, Il11, Il13ra2, Il15ra, Il16, Il17rb,
Il18rap, Il1r1, Il1rap, Il1rl1, Il1rn, Il20rb, Il22ra1, Il33, Il4i1, Il6, Il6ra, Ilf3, Ilk, Inava, Inf2, Ing3, Inip, Inka1, Ino80, Inpp1, Inpp5a, Inpp5b, Inpp5d, Insig1, Ints1,
Ints10, Ints9, Invs, Ip6k1, Ip6k2, Ipo13, Ipo4, Ipo5, Ippk, Iqank1, Iqcc, Iqcf1, Iqcg, Iqsec1, Irag2, Irak2, Ireb2, Irf2bpl, Irf5, Irgm1, Irs1, Irs2, Isca1, Iscu, Isg20,
Ist1, Isy1, Itga2b, Itga4, Itgb1, Itgb3bp, Itgb5, Itgb8, Itih2, Itpr1, Itprid1, Itprip, Itsn1, Ivd, Jak2, Jarid2, Jhy, Jmjd1c, Jmjd8, Jph2, Jun, Kalrn, Kank1, Kank2, Kansl3,
Kat2b, Katnal1, Katnbl1, Katnip, Kbtbd7, Kcnab1, Kcnab3, Kcnk10, Kcnk2, Kcnn4, Kcnrg, Kctd10, Kctd12, Kctd20, Kctd5, Kdg4, Kdm1a, Kdm1b, Kdm3a, Kdm7a, Keap1, Khdc4, Khdrbs1, Kif13b, Kif15,
Kif5c, Kif6, Kifc2, Klc1, Klf11, Klf13, Klf3, Klf4, Klf9, Klhdc10, Klhdc2, Klhdc4, Klhl1, Klhl17, Klhl21, Klhl28, Klhl40, Klhl41, Klhl9, Klk10, Klk9, Klra2, Kmt5a, Kpna3, Kremen1,
Krr1, Krt13, Krt14, Krt16, Krt19, Krt25, Krt39, Krt75, Krt80, Krt86, Krtap1-5, Krtap2-22, Krtap4-16, Krtap4-25, Krtap5-4, Krtap9-21, Krtdap, Ksr1, Kxd1, L1cam, L2hgdh, Lactb2, Lamb3, Lamp1, Lamtor3,
Laptm4a, Laptm5, Larp1b, Lars1, Lars2, Las1l, Lats2, Lbh, Lbr, Lce1g, Lcmt2, Lcn5, Ldah, Ldb2, Ldb3, Ldlr, Lemd1, Leng8, Letm2, Lfng, Lgals1, Lgals2, Lgals7, Lgalsl, Lgi4,
Lgr6, Lhfpl6, Lhfpl7, Lhx2, Lhx6, Lhx9, Limch1, Lims1, Lin37, Lin52, Lin54, Liph, Lipt1, Litaf, Lix1l, Lmbr1l, Lmbrd1, Lmln, Lmna, Lmntd1, Lmo4, Lnx1, Lonp2, Lox, Loxl1,
Lpar2, Lpar4, Lpcat3, Lpin1, Lpin3, Lpp, Lrch1, Lrig3, Lrmda, Lrp1, Lrp10, Lrp6, Lrpap1, Lrr1, Lrrc10b, Lrrc15, Lrrc27, Lrrc28, Lrrc42, Lrrc49, Lrrc51, Lrrc61, Lrrc74b, Lrrc75a, Lrrc8b,
Lrrc8d, Lrrc8e, Lrrd1, Lrrfip1, Lrrfip2, Lrrk1, Lrrn3, Lrrn4cl, Lsamp, Lsg1, Lsm8, Lsp1, Lss, Ltbp1, Ltbp2, Luzp1, Lysmd3, M1ap, Macrod2, Mad1l1, Maff, Mafg, Mafk, Magi3, Magoh,
Maip1, Malrd1, Maml1, Mamld1, Man1a, Man1c1, Man2b2, Manba, Manbal, Manea, Map2k3, Map2k6, Map3k2, Map3k4, Map3k7cl, Map3k8, Map7d1, Map9, Mapda, Mapk10, Mapk1ip1, Mapk3, Mapk6, Mapk7, Mapk8,
Mapkapk5, Mapkbp1, Mapre1, Mapre2, Mapt, Marchf10, Mars1, Maskbp3, Mast2, Mast4, Mat2a, Mat2b, Matr3, Mbd6, Mbip, Mbnl1, Mbnl3, Mbtd1, Mbtps2, Mcat, Mcc, Mccc1, Mcf2l, Mcpt8, Mctp1,
Mdc1, Mdfic, Mdga1, Mdm2, Mdm4, Me3, Mecom, Med27, Med28, Med9, Medag, Mef2a, Mef2c, Megf11, Megf6, Megf9, Melk, Mertk, Mesd, Met, Metap1, Metap2, Metrnl, Mettl16, Mettl21a,
Mettl25, Mex3b, Mex3d, Mfap5, Mfsd11, Mfsd2a, Mgat1, Mgat4b, Mgp, Mgst1, Mgst2, Mia3, Mical2, Micall1, Micu1, Micu3, Mid1, Mid1ip1, Mid2, Midn, Mier1, Milr1, Mims1, Mims2, Mindy1,
Mindy2, Mindy3, Minpp1, Mitd1, Mkrn2, Mkx, Mlec, Mlf1, Mlkl, Mllt1, Mllt11, Mme, Mmgt2, Mmp13, Mmp17, Mmp19, Mmp2, Mmp24, Mmp3, Mms22l, Mmut, Mndal, Mnt, Moap1, Mob1b,
Mocos, Mocs1, Mogat1, Mon2, Morf4l2, Mosmo, Mpdz, Mphosph9, Mplkip, Mpp2, Mpp3, Mpp4, Mpped2, Mprip, Mpzl3, Mras, Mrgbp, Mrgprf, Mrm1, Mrm2, Mroh2a, Mroh6, Mrpl14, Mrpl16, Mrpl17,
Mrpl20, Mrpl21, Mrpl30, Mrpl33, Mrpl44, Mrpl48, Mrpl53, Mrpl57, Mrps12, Mrps15, Mrps16, Mrps17, Mrps18a, Mrps18b, Mrps28, Mrps30, Mrtfb, Msh3, Msh5, Msmo1, Msrb3, Mst1r, Mt2, Mtch1, Mterf2,
Mtfr1l, Mtfr2, Mtg1, Mthfr, Mthfsd, Mthfsl, Mtmr1, Mtmr11, Mtmr2, Mtmr3, Mtmr4, Mtnd1, Mtrex, Mtx1, Mus81, Mustn1, Mvp, Mxd3, Mxi1, Mxra8, Myadm, Myc, Mydgf, Myh1, Myh10,
Myh9, Myl12a, Myl3, Myl6, Myl6b, Mylk, Mylk3, Myo10, Myo1c, Myo1h, Myo7a, N4bp3, Naa12, Naa15, Naa25, Naa35, Naa80, Naaa, Nabp2, Naca, Nacc2, Nadk, Naf1, Nagpa, Nampt,
Nap1l1, Napepld, Narf, Nars1, Nasp, Nat10, Nat3, Natd1, Nav2, Nav3, Naxe, Nbea, Nbeal1, Nbl1, Ncald, Ncapg2, Ncbp3, Nck1, Nckap5, Ncln, Ncoa4, Ndel1, Ndrg1, Ndst4, Ndufa11,
Ndufa5, Ndufa6, Ndufaf2, Ndufaf3, Ndufb2, Ndufb3, Ndufb6, Ndufb8, Ndufb9, Ndufs4, Ndufv1, Nebl, Nedd4l, Nedd8, Neil3, Nek9, Nelfa, Neu1, Neu2, Nf1, Nf2, Nfatc2, Nfatc2ip, Nfatc3, Nfe2l1,
Nfe2l2, Nfic, Nfil3, Nfkb1, Nfkbie, Nfkbiz, Nfu1, Ngef, Ngf, Nherf2, Niban2, Nipa2, Nipal3, Nipsnap2, Nit2, Nktr, Nme1, Nme3, Nmi, Nmnat2, Nnt, Noa1, Nobox, Noc4l, Nolc1,
Nop14, Nop16, Nosip, Npb, Npc1, Nppb, Nprl2, Nprl3, Nptn, Nr1d1, Nr1h3, Nr2f6, Nr4a1, Nr4a2, Nr4a3, Nr6a1, Nrarp, Nras, Nrbp1, Nrdc, Nrm, Nrxn2, Nsfl1c, Nsl1, Nsmce2,
Nsun4, Nsun7, Nt5c3, Nt5dc3, Ntaq1, Nuak1, Nub1, Nubp2, Nubpl, Nudcd1, Nudcd2, Nudt18, Nudt21, Nudt9, Nuf2, Nufip2, Nuggc, Nup42, Nup50l, Nup54, Nup88, Nup93, Nupr1, Nus1, Nvl,
Nxn, Nxt1, Oacyl, Oas3, Oat, Ocel1, Odad1, Odad3, Odad4, Odaph, Odf2l, Ogdh, Ogfod1, Ogfod2, Ogfr, Ogn, Ogt, Oit3, Olfml3, Olr1, Opa3, Opn3, Optn, Or10aa1, Or2b11,
Or2h1, Orc2, Orc5, Osbp, Osbpl10, Osbpl2, Osbpl3, Osbpl5, Osbpl7, Oscp1, Oser1, Osgep, Osgin1, Osmr, Osr2, Ost4, Ostm1, Otop1, Otud7b, Oxct1, Oxgr1, Oxnad1, Oxsm, P2rx6, P2rx7,
P3h4, P4ha2, Pacrg, Pacrgl, Pacsin2, Pag1, Paip2b, Pakap, Pald1, Palld, Pam, Pank1, Pard3, Parp3, Parp8, Pate1, Pate2, Patj, Patz1, Pax5, Pax8, Paxx, Pbx4, Pcbp2, Pcbp3,
Pcca, Pccb, Pcdh7, Pcdh9, Pcdhga3, Pcdhgc5, Pcgf3, Pcgf5, Pcm1, Pcmtd1, Pcnx4, Pcolce, Pcyox1, Pcyt1a, Pcyt1b, Pdap1, Pdcd6, Pdcd7, Pdcl3, Pde4a, Pde4b, Pde8a, Pde9a, Pdgfra, Pdgfrb,
Pdgfrl, Pdhb, Pdk4, Pdlim2, Pdrg1, Pds5a, Pdss1, Pdss2, Pdzd2, Pdzd9, Peak1, Pecam1, Peds1, Pef1, Peli1, Pepd, Pepf, Per1, Per2, Perm1, Perp, Pex13, Pex19, Pex5, Pfdn4,
Pfkfb2, Pfkfb4, Pfkl, Pgap2, Pgap3, Pgbd5, Pgk1, Pgrmc2, Pgs1, Phactr1, Phactr4, Phb2, Phc3, Phf14, Phf20, Phip, Phkb, Phldb1, Phlpp1, Phospho1, Phtf1, Phtf2, Phykpl, Pianp, Picalm,
Pigo, Pigp, Pigyl, Pik3ca, Pik3ip1, Pik3r2, Pim3, Pip4k2c, Pip5kl1, Pipox, Pir, Pitpna, Pitpnc1, Pitpnm2, Piwil4, Pja2, Pkd1, Pkia, Pkn2, Pkn3, Pkp3, Pla1a, Pla2g2e, Pla2g6, Pla2g7,
Plaat3, Plaat5, Plac1, Plagl1, Plagl2, Plat, Plaur, Pld1, Pld2, Pld3, Plec, Plekha4, Plekha5, Plekhb1, Plekhb2, Plekhf1, Plekhg2, Plekhg3, Plekhg4, Plekhh2, Plekhh3, Plekhm1, Plekhm3, Plin3, Plin4,
Plod3, Plp2, Plpp1, Plpp5, Plscr1, Plscr2, Pltp, Pm20d2, Pmp22, Pms2, Pnkd, Pnkp, Pnpla2, Pnrc1, Pnrc2, Podn, Podnl1, Poglut2, Pold3, Poldip3, Pole2, Polg, Polm, Polr1f, Polr1g,
Polr2a, Polr2b, Polr2h, Polr2m, Polr3b, Polr3k, Pomt1, Pon3, Pop5, Popdc2, Por, Pou6f1, Ppa1, Ppan, Ppdpf, Ppfia3, Ppfia4, Ppig, Ppih, Ppip5k2, Ppm1a, Ppm1h, Ppp1cc, Ppp1r10, Ppp1r11,
Ppp1r12b, Ppp1r13l, Ppp1r14b, Ppp1r15a, Ppp1r15b, Ppp1r16a, Ppp1r18, Ppp1r2, Ppp2cb, Ppp2r2d, Ppp2r3a, Ppp3ca, Ppp4c, Ppp4r3a, Ppp4r3b, Ppp6r1, Praf2, Prc1, Prdm1, Prdm11, Prdx1, Prdx5, Prdx6b, Prex1, Prickle2,
Primpol, Prkab1, Prkag2, Prkag3, Prkar1b, Prkar2a, Prkcb, Prkci, Prkcsh, Prkd2, Prkg2, Prkn, Prkrip1, Prkx, Prl6a1, Prmt3, Prmt5, Prmt9, Prn, Prnp, Prob1, Proc, Prok2, Proser3, Prps1,
Prrg2, Prss23, Prss36, Prss46, Prune1, Prx, Psap, Psen2, Psma6, Psmb2, Psmb4, Psmb7, Psmc1, Psmc3, Psmc6, Psmd1, Psmd11, Psmd14, Psmd3, Psmd9, Psmg3, Psph, Ptbp1, Ptch1, Ptchd4,
Ptger1, Ptges, Ptges2, Ptgfrn, Ptgs2, Ptk2, Ptn, Ptov1, Ptp4a1, Ptp4a2, Ptpa, Ptpn14, Ptpn21, Ptpn22, Ptpn23, Ptpn5, Ptprr, Ptrh1, Pttg1ip, Ptx3, Pura, Pus1, Pus10, Pvr, Pwwp3a,
Pxdn, Pxk, Pxylp1, Pygo2, Pyroxd1, Qars1, Qki, Qrfp, Qser1, Qtgal, Qtman, R3hcc1, Rab11a, Rab12, Rab21, Rab27b, Rab31, Rab34, Rab36, Rab39b, Rab3gap2, Rab3il1, Rab3ip, Rab44, Rab4b,
Rab5a, Rab7, Rab7b, Rab8b, Rabgap1l, Rabgef1, Rabif, Rac1, Racgap1, Rack1, Rad21, Rad50, Rad51b, Rad52, Rad54l2, Radil, Raf1, Ralb, Ralgapb, Ralgds, Ran, Ranbp1, Ranbp17, Ranbp2, Rangap1,
Rap2a, Rapgef2, Rapgef3, Raph1, Rarg, Rasa4, Rasal1, Rasal2, Rasgrp3, Rassf1, Rassf7, Rb1cc1, Rbbp5, Rbck1, Rbfox2, Rbks, Rbm15, Rbm20, Rbm25, Rbm27, Rbm34, Rbm4b, Rbm5, Rbms1, Rbms2,
Rbpj, Rbsn, Rbx1, Rc3h1, Rcan1, Rcc2, Rccd1, Rcor1, Rdh10, Recql, Recql5, Reep5, Rela, Rell1, Rell2, Repin1, Retsat, Rev3l, Rfc4, Rfk, Rfx1, Rgcc, Rgs11, Rgs12, Rgs17,
Rgs3, Rhbdd1, Rhbdd3, Rhbdf1, Rheb, Rhobtb3, Rhog, Rhoj, Rhoq, Ric8a, Ric8b, Rictor, Rilp, Rilpl2, Rimklb, Rin1, Riok2, Ripor2, Ripor3, Rmc1, Rmnd1, Rnase10, Rnaseh2a, Rnd2, Rnf103,
Rnf11, Rnf13, Rnf135, Rnf141, Rnf149, Rnf157, Rnf182, Rnf183, Rnf187, Rnf216, Rnf217, Rnf39, Rnf4, Rnf41, Rnf44, Rnft1, Rnh1, Rnmt, Rock2, Ror2, Rora, Rpain, Rpgr, Rpgrip1l, Rpl10a,
Rpl22, Rpl27, Rpl3, Rpl35, Rpl35a, Rpl36, Rpl38, Rpl4, Rpl41, Rpl7, Rpl9, Rpp14, Rpp25l, Rpp30, Rprm, Rps10, Rps19, Rps19bp1, Rps20, Rps23, Rps6ka4, Rps6kc1, Rps7, Rps9, Rpsa,
Rptor, Rpusd4, Rras, Rreb1, Rrm2, Rrp9, Rrs1, Rsad1, Rsf1, Rsrp1, Rtel1, Rtkn, Rtl8b, Rtn3, Rtn4, Rtraf, Rubcn, Rufy1, Rufy4, Runx2, Ruvbl2, Rxfp1, S100a10, S100a11, S100a2,
S100a4, S100a5, S100a6, S100a7a, S100pbp, Sac3d1, Sack1f, Sack1g, Sack1h, Sacs, Samd10, Samd4, Sap30bp, Sardh, Sars2, Sass6, Sat1, Satb2, Saxo2, Sbds, Sbsn, Sc5d, Scaf1, Scaf8, Scai,
Scamp5, Scara5, Scarb1, Scd4, Scel, Scfd1, Scg2, Sclt1, Scmh1, Scml4, Scn1b, Scn3a, Scn5a, Scrt1, Scyl1, Scyl3, Sdad1, Sdc4, Sdcbp, Sdcbp2, Sdccag8, Sde2, Sdf2l1, Sdha, Sec13,
Sec14l1, Sec16a, Sec16b, Sec22b, Sec23ip, Sec31a, Sec61bl, Secisbp2, Seh1l, Sel1l, Sele, Selenof, Selenoh, Selenoi, Selenok, Selenos, Selp, Sema3a, Sema5b, Sema6b, Senp1, Septin2, Septin3, Septin7, Septin9,
Serinc1, Serpina3a, Serpina3f, Serpina6, Serpinb10, Serpinb2, Serpinb8, Serpinb9, Serpinb9b, Serpine1, Serpinh1, Sertad1, Sertad2, Sertad4, Sesn2, Sestd1, Setbp1, Setd1a, Setd2, Sf1, Sf3a3, Sfr1, Sfrp1, Sfswap, Sft2d1,
Sfxn4, Sgcd, Sgk1, Sgk2, Sgms1, Sgms2, Sgo1, Sgsm1, Sgta, Sh2b2, Sh2d1b1, Sh2d3c, Sh2d6, Sh3bgrl2, Sh3bp4, Sh3d19, Sh3kbp1, Sh3yl1, Shank2, Shb, Shc1, Shc3, Shc4, Shisa4, Shkbp1,
Shld2, Shoc2, Shroom2, Shroom3, Shroom4, Siah2, Sik1, Sil1, Sirt6, Sis, Ska3, Skil, Slbp, Slc10a3, Slc10a6, Slc11a1, Slc12a2, Slc12a4, Slc12a9, Slc15a3, Slc16a9, Slc17a5, Slc18b1, Slc19a2, Slc1a2,
Slc1a3, Slc1a4, Slc1a5, Slc1a7, Slc20a1, Slc22a4, Slc24a2, Slc25a17, Slc25a21, Slc25a3, Slc25a42, Slc25a45, Slc26a2, Slc26a4, Slc29a1, Slc2a13, Slc30a3, Slc30a5, Slc31a2, Slc35a4, Slc35b1, Slc35b3, Slc35f5, Slc35f6, Slc35h1,
Slc36a2, Slc37a3, Slc38a6, Slc38a7, Slc39a13, Slc39a14, Slc39a3, Slc39a6, Slc3a2, Slc45a4, Slc46a3, Slc49a4, Slc4a11, Slc4a2, Slc50a1, Slc66a3, Slc6a17, Slc6a8, Slc7a1, Slc7a11, Slc7a2, Slc9a8, Slco1a6, Slco3a1, Slco5a1,
Slfn2, Slmap, Smad3, Smad6, Smad7, Smap1, Smarca5, Smc1a, Smchd1, Smdt1, Smg5, Smg9, Smim13, Smim3, Smim7, Smn1, Smpdl3b, Smurf1, Smyd2, Smyd4, Snai3, Snapc2, Snapc3, Snapc5, Snd1,
Snf8, Snrk, Snrnp200, Snrnp27, Snrnp40, Snrnp70, Snrpa, Snrpc, Snrpg, Snx10, Snx16, Snx27, Snx29, Snx33, Snx6, Snx7, Socs1, Socs3, Socs5, Sod1, Sod3, Sorbs2, Sos2, Sox9, Sp1,
Sp8, Spaca6, Spaca7, Spaca9, Spag17, Spag9, Sparcl1, Spata13, Spata17, Spata2, Spata33, Spata4, Spata45, Spata6, Spcs3, Speg, Spg11, Sphk1, Spink13, Spink6, Spmip10, Spock1, Sppl2a, Spred1, Spred2,
Spred3, Sprr1a, Sprr2k, Spry1, Spsb1, Spsb2, Spsb3, Spsb4, Sptan1, Sptbn1, Spty2d1, Sqor, Sqstm1, Sra1, Src, Srd5a3, Srebf2, Srek1ip1, Srgap2, Sri, Srl, Srp19, Srpk1, Srpk2, Srpra,
Srpx2, Srr, Srrd, Srrm1, Srrm2, Srrm3, Srrm4, Srsf1, Srsf10, Srsf11, Srsf2, Srxn1, Ss18l2, Ssbp3, Ssc5d, Ssh1, Ssmem1, Ssr2, St13, St3gal2, St6galnac2, St7, Stac3, Stag1, Stag2,
Stam, Stam2, Stambp, Stap2, Stard4, Stat3, Stat6, Stau2, Stc2, Steap2, Steap4, Stim1, Stip1, Stk25, Stk38, Stk40, Stmn1, Stn1, Stoml1, Ston1, Ston2, Stox2, Stpg1, Stra6, Stradb,
Strip1, Strn3, Stx17, Stx18, Stx5a, Stx6, Stxbp1, Stxbp6, Styk1, Sucla2, Sucnr1, Suds3, Sugct, Sugt1, Sulf1, Sult2b1, Sumf1, Sun2, Supt4a, Svep1, Swsap1, Syf2, Sync, Syncrip, Syne2,
Syngap1, Syngr1, Synj2, Synpo, Sypl1, Sys1, Syt12, Syt8, Sytl2, Tacc2, Tacc3, Taco1, Tada2a, Taf11, Taf15, Taf8, Tagln2, Tanc2, Tango2, Tank, Taok3, Tars1, Tasor2, Tatdn3, Tbata,
Tbc1d10a, Tbc1d10b, Tbc1d14, Tbc1d15, Tbc1d17, Tbc1d2b, Tbc1d31, Tbc1d32, Tbc1d7, Tbcd, Tbce, Tbcel, Tbk1, Tbkbp1, Tbp, Tbpl1, Tbrg4, Tbx18, Tceanc, Tceanc2, Tcf12, Tcf19, Tcf4, Tchp, Tcirg1,
Tcp11l2, Tcte2, Tdrd7, Tdrd9, Tdrkh, Tecpr2, Tef, Tefm, Tek, Tenm2, Tenm4, Terf1, Tex2, Tex264, Tex46, Tfb1m, Tfe3, Tfeb, Tfg, Tg, Tgfbr2, Tgif1, Tgm2, Thap12, Thbs1,
Thbs2, Thbs3, Themis3, Thnsl1, Thoc2l, Thrap3, Thsd7a, Thtpa, Tial1, Tiam1, Ticam1, Tigit, Timm13, Timm22, Timm29, Timm8a1, Timp1, Tinagl1, Tinf2, Tiparp, Tiprl, Tjp2, Tlcd1, Tlcd2, Tle1,
Tle3, Tle6, Tln2, Tlnrd1, Tlr4, Tlx2, Tm2d2, Tm4sf1, Tm9sf1, Tm9sf3, Tm9sf4, Tmbim1, Tmbim6, Tmcc1, Tmcc2, Tmcc3, Tmco4, Tmed1, Tmem101, Tmem108, Tmem119, Tmem120a, Tmem120b, Tmem129, Tmem131,
Tmem131l, Tmem132c, Tmem160, Tmem161a, Tmem167b, Tmem184b, Tmem184c, Tmem198b, Tmem200a, Tmem200b, Tmem219, Tmem220, Tmem238l, Tmem248, Tmem259, Tmem33, Tmem39a, Tmem40, Tmem43, Tmem54, Tmem59, Tmem62, Tmem63a, Tmem64, Tmem65,
Tmem69, Tmem79, Tmie, Tmprss11f, Tmub2, Tmx4, Tnc, Tnfaip1, Tnfaip2, Tnfaip3, Tnfaip6, Tnfaip8, Tnfrsf11b, Tnfrsf23, Tnfsf10, Tnfsf18, Tnfsf4, Tnik, Tnip3, Tnk2, Tnni1, Tnpo1, Tnrc18, Tnrc6a, Tns1,
Tns2, Tns3, Tob2, Togaram1, Tom1l1, Tomm20, Tomm40, Top2b, Toporsl, Tor3a, Tor4a, Tpbg, Tpcn2, Tpd52l2, Tph1, Tpm3, Tpm4, Tpp2, Tpra1, Tpsg1, Trabd2b, Traf1, Traf5, Traf6, Traf7,
Trafd1, Traj32, Trak2, Trappc10, Trappc2b, Trappc3, Trappc5, Trav12-2, Trav13-2, Trex1, Trib1, Trib2, Trim16, Trim2, Trim26, Trim27, Trim3, Trim35, Trim39, Trim47, Trim6, Trim8, Trim80, Trim9, Trip12,
Trip4, Trip6, Trmo, Trmt112, Trmt13, Trmt2a, Trmt44, Trmt5, Trmu, Trpm1, Trpv2, Trrap, Trub1, Tsc1, Tsc22d1, Tsc22d3, Tsc22d4, Tsga10, Tsku, Tsn, Tspan1, Tspan12, Tspan4, Tspo, Tspyl1,
Tspyl5, Ttc14, Ttc16, Ttc19, Ttc23l, Ttc33, Ttc39a, Ttc8, Tti2, Ttll11, Tuba1b, Tuba4a, Tubb2a, Tubb4b, Tubgcp2, Tuft1, Tulp4, Tut4, Tvp23b, Twf2, Txlnb, Txn1, Txndc11, Txnl1, Txnl4a,
Txnl4b, Txnrd1, Tysnd1, Tyw1, Tyw5, U90926, Uap1, Uap1l1, Uba1, Uba2, Uba7, Ubald1, Ubald2, Ubb, Ube2d3, Ube2f, Ube2g1, Ube2i, Ube2q1, Ube2v1, Ube3c, Ubl4a, Ubqln1, Ubxn11, Ubxn4,
Ubxn8, Ufl1, Ugdh, Uggt1, Ugt1a6a, Uhrf1, Ulbp1, Unc13a, Unc13b, Unc45a, Unkl, Uox, Upf2, Upk3bl, Upp1, Upp2, Uqcr10, Uqcrq, Urah, Urod, Uros, Usb1, Use1, Usp10, Usp12,
Usp16, Usp2, Usp28, Usp30, Usp36, Usp38, Usp46, Usp48, Usp5, Usp54, Usp6nl, Utp25, Uvrag, Vamp3, Vamp5, Vapa, Vapb, Vash2, Vav2, Vcam1, Vcan, Vdac1, Vegfd, Vgll4, Vill,
Vim, Vinac1, Vit, Vmac, Vmp1, Vps11, Vps13d, Vps33a, Vps35l, Vps37b, Vps4b, Vps53, Vrk3, Vsig10, Vstm5, Vtcn1, Vti1a, Vwa3a, Vwa5a, Vwa7, Wac, Wapl, Wars1, Wasf2, Washc2,
Washc5, Wasl, Wbp2, Wbp4, Wdfy1, Wdfy2, Wdpcp, Wdr13, Wdr17, Wdr25, Wdr26, Wdr31, Wdr33, Wdr36, Wdr37, Wdr38, Wdr43, Wdr45, Wdr53, Wdr54, Wdr62, Wdr75, Wdr89, Wdr91, Wdtc1,
Whrn, Wipf2, Wls, Wnt10a, Wnt10b, Wnt5a, Wnt5b, Wnt9a, Wsb1, Wsb2, Wscd2, Wwox, Wwtr1, Xaf1, Xbp1, Xirp1, Xkr5, Xpnpep1, Xpnpep3, Xpo1, Xpot, Xrn1, Xylt1, Yars1, Yif1a,
Yif1b, Yipf2, Yipf3, Yme1l1, Ypel3, Ypel4, Ypel5, Ywhag, Ywhaz, Yy2, Zar1, Zbp1, Zbtb10, Zbtb11, Zbtb20, Zbtb21, Zbtb37, Zbtb38, Zbtb40, Zbtb45, Zbtb5, Zbtb6, Zbtb7b, Zc2hc1a, Zc3h12a,
Zc3h13, Zc3hav1, Zc3hc1, Zcchc14, Zcchc7, Zcchc8, Zdhhc12, Zdhhc14, Zdhhc6, Zeb2, Zer1, Zfand2a, Zfand4, Zfand5, Zfhx4, Zfp113, Zfp146, Zfp148, Zfp219, Zfp248, Zfp251, Zfp280d, Zfp287, Zfp319, Zfp335,
Zfp354b, Zfp354c, Zfp365, Zfp367, Zfp36l1, Zfp384, Zfp385c, Zfp386, Zfp407, Zfp414, Zfp426, Zfp446, Zfp451, Zfp457, Zfp458, Zfp473, Zfp511, Zfp513, Zfp516, Zfp518a, Zfp521, Zfp558, Zfp560, Zfp574, Zfp579,
Zfp60, Zfp609, Zfp617, Zfp622, Zfp64, Zfp667, Zfp687, Zfp69, Zfp708, Zfp719, Zfp747, Zfp747l1, Zfp764l1, Zfp770, Zfp771, Zfp790, Zfp809, Zfp81, Zfp820, Zfp827, Zfp865, Zfp91, Zfp941, Zfp948, Zfp958,
Zfp994, Zfr2, Zfyve26, Zgpat, Zhx1, Zim1, Zkscan1, Zkscan5, Zkscan6, Zmat3, Zmat5, Zmiz1, Zmpste24, Zmynd8, Znfx1, Zng1, Znhit1, Znhit3, Znrf1, Zpld1, Zpr1, Zranb1, Zrsr2-ps1, Zscan21, Zscan22,
Zswim1, Zswim3, Zswim4, Zswim7, Zwilch, Zwint, Zyx, Zzef1
